PFOCR Pathways 2023
Organism: Homo sapiens
Source: Enrichr
Each entry lists genes read from a pathway figure of a published paper.

## PMC7464720 F3
Genes: RYR2, RYR3, JUN, RYR1, PLP2

## PMC7858612 F3
Genes: GSR, GPX4, GSS, TXNRD1, KLHL27, HMGCR

## PMC7314312 F1
Genes: RHEB, MYC, PLP2, PTEN, TSC2, PDK1, ATF4

## PMC7140047 F2
Genes: LIMK1, PLK1, BAD, STAT3, NOXA1, LIMK2, PTEN, RAC1

## PMC7709131 F3
Genes: WWOX, FH, CR2, FAS, PTX3, FLNB, C3

## PMC3509372 F1
Genes: CD86, CD80, CTLA4, FOXP3, ICOS

## PMC7723503 F8
Genes: TF, GPX4, TRF, SLC3A2, ACSL4, SLC7A11

## PMC5339807 F4
Genes: TH, MME, LEPR, CLU, HK2

## PMC4795655 F4
Genes: MAVS, TBK1, TRAF6, IRF3, TRAF3, TRAF2, IRF7

## PMC7582192 F5
Genes: BCR, CD79B, CD79A, ARF1, SYK, BTK

## PMC7872968 F5
Genes: MMP2, STAT3, MMP9, RXFP1, EIF4E, MTOR

## PMC4421076 F6
Genes: IL1B, IGFBP1, PKD1, IL1R1, DUSP1, IRF8, BAX

## PMC2587085 F1
Genes: SRC, ERBB4, ERBB2, ERBB3, EGFR

## PMC7917119 F9
Genes: MYD88, MAVS, MX1, TRAF6, IRF3, IRAK1, IRAK4, ISG15

## PMC7352439 F2
Genes: IL4, IL6, IL13, FAS, STAT6, HIF1A

## PMC3164150 F2
Genes: IRS1, BAD, PTEN, IGF1, TSC2, TSC1, GRB2, MTOR

## PMC5818965 F1
Genes: CCL12, CCL5, CXCL2, CCL2, TNF, CCL1, CXCL1

## PMC6987193 F7
Genes: MYD88, GSDMD, CDH1, MMP3, IRAK1

## PMC6649605 F8
Genes: SMAD3, SMAD2, SMAD5, SMAD4, SMAD1

## PMC7576355 F2
Genes: AR, CDK6, CDK4, TP53, FOXM1, FOXO3

## PMC3755284 F1
Genes: NPS, C6, NHS, GAPDH-PS15, GAPDH, IL13RA2

## PMC7116639 F5
Genes: RAD51, RAD52, DDX1, BRCA1, BRCA2, PALB2, RNASEH1, ATR

## PMC7576986 F2
Genes: STAT1, STAT2, IRF9, TYK2, JAK1

## PMC7565564 F2
Genes: OAT, TF, SRC, TRF, MAK, AHR

## PMC6874786 F1
Genes: IL6, STAT3, MYC, BAX, PTEN, ATG7, ATG5, ATG12

## PMC8113373 F2
Genes: GSK3B, APC, DVL2, MYC, LRP6, ITCH

## PMC7900639 F2
Genes: UBA5, ATF6, ATG7, EIF2A, ATG5

## PMC6331581 F5
Genes: C6, COPA, AMT, MET, TYR

## PMC7702050 F2
Genes: XPO5, SI, AGO2, DROSHA, DGCR8, PDGFB, RAN

## PMC7760557 F9
Genes: OPA1, KEAP1, AMT, MFN2, HMOX1, NLRP3, FADD, INA

## PMC6952436 F1
Genes: CD86, ZAP70, LCK, CD80, CDK2, CDC25A, MTOR, BATF

## PMC6917045 F3
Genes: TF, UFL1, UFM1, TRF, RPL26, UFC1

## PMC6471124 F1
Genes: GSK3B, STAT3, CDK1, FGF2, FOXO3, PML

## PMC7464784 F1
Genes: PFKFB3, VIT, LDHA, GAPDH-PS15, GAPDH, ATR

## PMC7508496 F2
Genes: SMAD3, SMAD2, TF, SMAD5, SMAD4, SMAD1, TRF

## PMC5164846 F2
Genes: SMAD3, SMAD2, FRS2, TGFBR1, TGFBR2

## PMC5359747 F1
Genes: ROBO4, MYD88, SRC, CDH5, RAC1, ARF6

## PMC6540809 F1
Genes: PC, CXCL13, CD4, PCX, LTB, LTA

## PMC3187613 F5
Genes: UVRAG, RHEB, BAD, PTEN, TSC2, TSC1, PDK1

## PMC7069501 F3
Genes: NLRP3, NOD2, TNF, CD36, MTOR

